# positive regulation of integrin activation

Organism: Sus scrofa
Source: Gene Ontology annotations
Aspect: biological process
Evidence codes: IEA electronic annotation

Any process that activates or increases the frequency, rate, or extent of integrin activation.

Genes annotated directly: involved in, IEA (5):
FERMT2, RASIP1, SKAP1, FERMT1, PIEZO1

Further genes annotated to more specific terms (1):
- CDH17 (cadherin 17)

Identifier: GO:0033625
Synonyms: positive regulation of integrin complex activation
Parent terms: is a positive regulation of protein-containing complex assembly; is a regulation of integrin activation
Regulates: positively regulates integrin activation
Child terms with annotated genes: positive regulation of integrin activation by cell surface receptor linked signal transduction (1)
